Organism: Homo sapiens
Source: TransmiR v3, literature

Activated microRNAs (2):
- hsa-mir-222: PMID 23400877
- hsa-mir-221: PMID 23400877

Transcription factor: PBX2 (PBX homeobox 2)
